Organism: Rattus norvegicus
Source: Gene Ontology annotations
Aspect: biological process
Evidence codes: ISO sequence orthology

Genes annotated directly (1):
- Csrp3 (cysteine and glycine rich protein 3): acts upstream of or within, ISO

GO term: positive regulation of actin filament severing
Any process that activates or increases the frequency, rate or extent of actin filament severing.
Identifier: GO:1903920
Synonyms: positive regulation of F-actin severing; up regulation of actin filament severing; up regulation of F-actin severing; up-regulation of actin filament severing; up-regulation of F-actin severing; upregulation of actin filament severing
Parent terms: is a positive regulation of cellular process; is a regulation of actin filament severing
Regulates: positively regulates actin filament severing
